Organism: Homo sapiens
Source: Enrichr library Rummagene signatures
Set type: gene sets mined from supplementary tables of open-access papers
Resource: https://rummagene.com/

Labelled up (1904):
A2M, AADAT, AASDH, AASDHPPT, AASS, ABCA12, ABCA5, ABCA9, ABCC2, ABCC4, ABCD3, ABCE1, ABHD13, ABHD18, ABHD2, ABO, ACAA2, ACAD9, ACADM, ACADSB, ACAP2, ACBD5, ACER3, ACP4, ACSL3,
ACSL4, ACSM3, ACTR2, ACTR3B, ADAM10, ADAM29, ADAM9, ADAMTS1, ADAMTS13, ADARB1, ADAT2, ADD3, ADGRG6, ADGRL2, ADSS2, AEBP2, AFTPH, AGFG1, AGGF1, AGL, AGO3, AHI1, AHR, AIDA, AIMP1,
AK3, AK9, AKAP11, AKAP9, AKT3, ALCAM, ALDH1A2, ALDH1L2, ALG10, ALG10B, ALG13, ALG6, ALKBH1, ALPL, ALS2CL, AMD1, AMMECR1, ANGEL2, ANK3, ANKIB1, ANKRD10, ANKRD13C, ANKRD26, ANKRD50, ANP32E,
ANXA6, AP1AR, AP1M2, AP5M1, APAF1, APC, APLF, APOC2, APOOL, APPBP2, APPL1, AQP5, AQR, ARAP2, ARFGEF1, ARFGEF3, ARFIP1, ARHGAP12, ARHGAP5, ARHGEF26, ARID2, ARID4A, ARID4B, ARL13B, ARL14EP,
ARL5A, ARL5B, ARMC1, ARMC8, ARMCX3, ARMCX4, ARR3, ARRB1, ARRDC3, ARSG, ARSJ, ASAH1, ASAH2, ASCC3, ASF1A, ASF1B, ASH1L, ASPH, ATAD2, ATF1, ATF2, ATF7IP, ATG5, ATM, ATOSA,
ATP11B, ATP11C, ATP13A3, ATP2B1, ATP6V1B1, ATP6V1C1, ATP7A, ATP9B, ATR, ATRX, ATXN3, AURKC, AZGP1, AZI2, B3GALNT1, B3GNT5, BACH1, BAG2, BAK1, BARD1, BAZ1A, BAZ2B, BBS7, BBX, BCAP29,
BCAS2, BCCIP, BCLAF1, BCLAF3, BCOR, BDH2, BDP1, BET1, BEX3, BICD1, BICDL1, BICRAL, BIRC2, BIRC3, BIRC6, BIRC8, BLCAP, BLOC1S6, BLTP1, BLZF1, BMP2K, BMPR1A, BMPR2, BNIP3L, BOD1L1,
BORCS5, BORCS7, BPTF, BRCA1, BRD10, BRMS1L, BROX, BRWD1, BRWD3, BTAF1, BZW1, C1GALT1, C1QB, C1QTNF3, C2CD5, C4A, C4B, C4B_2, C8orf44-SGK3, CACYBP, CADM1, CALD1, CAMK2D, CAMSAP2, CAND1,
CAP2, CAPN5, CAPRIN2, CAPZA1, CAPZA2, CARMIL3, CARNMT1, CASD1, CASP1, CASP3, CASP8AP2, CASS4, CBX3, CCAR1, CCDC112, CCDC14, CCDC186, CCDC34, CCDC66, CCDC82, CCDC88A, CCDC90B, CCDC91, CCL15, CCL23,
CCN2, CCNC, CCNL1, CCNT2, CCP110, CCPG1, CCSAP, CCSER2, CD109, CD164, CD28, CD2AP, CD47, CDC14A, CDC27, CDC40, CDC42, CDC42BPA, CDC50A, CDC73, CDCA8, CDK17, CDK6, CDKN3, CEL,
CELF2, CENPA, CENPC, CENPM, CENPN, CENPU, CEP120, CEP126, CEP152, CEP162, CEP170, CEP192, CEP350, CEP57, CEP57L1, CEP70, CEP72, CEP85L, CEP97, CETN3, CFAP44, CFAP97, CFH, CFHR1, CFHR2,
CGGBP1, CGN, CGREF1, CHD1, CHD2, CHD9, CHIC1, CHM, CHMP2B, CHORDC1, CHUK, CHURC1, CIP2A, CISD1, CKS2, CLASP2, CLCN3, CLDN15, CLEC7A, CLGN, CLIP1, CLK1, CLOCK, CMPK1, CNGA4,
CNOT2, CNOT6, CNOT6L, CNOT7, CNTLN, COBLL1, COG6, COL1A2, COL4A1, COMMD10, COMMD8, COPS2, COX11, CP, CPD, CPEB2, CPEB3, CPEB4, CPNE8, CPSF6, CR1, CR1L, CRADD, CRBN, CREB1,
CRHR1, CRIP2, CRNKL1, CRYBG3, CRYZ, CSE1L, CSGALNACT2, CSH1, CSH2, CSHL1, CSNK1G3, CSPP1, CST7, CSTF2, CSTF3, CSTL1, CTDSPL2, CTR9, CTSG, CTTNBP2NL, CUL2, CUL4B, CUL5, CWC27, CWF19L2,
CXADR, CYLD, CYP1B1, CYP27B1, CYP2D6, CYP2D7, CYP3A5, DAAM1, DAB2, DBT, DCAF17, DCHS1, DCK, DCLK2, DCP2, DCPH1, DCTN6, DCUN1D1, DCUN1D4, DDHD1, DDX11, DDX11L8, DDX12P, DDX18, DDX21,
DDX3Y, DEK, DENND2C, DENND4A, DENND4C, DEPDC1, DEPTOR, DGKH, DGKZ, DHX29, DHX36, DICER1, DIPK2A, DIRAS1, DIS3, DKK3, DKKL1, DLD, DLG1, DMTF1, DMXL1, DMXL2, DNAI4, DNAJB14, DNAJB2,
DNAJB4, DNAJC10, DNAJC12, DNAJC13, DNAJC2, DNAJC24, DNM1L, DNMBP, DNTTIP2, DOCK7, DPP8, DPY19L3, DPY19L4, DPYSL5, DR1, DRAXIN, DRC9, DSC2, DSEL, DSN1, DST, DTWD1, DYNC1I2, DYNC2LI1, DYNLT3,
E2F3, EAF2, ECHDC1, ECPAS, ECT2, EDA2R, EDEM3, EDRF1, EEA1, EEF1E1, EHD3, EIF1AX, EIF1AY, EIF2S1, EIF3A, EIF3J, EIF4E, EIF5B, ELAPOR2, ELF2, ELF5, ELK4, ELMOD2, ELOC, EMB,
EMC1, EMC2, EMILIN1, ENAH, EPB41L3, EPB41L5, EPC2, EPHA3, EPM2AIP1, EPN2, EPRS1, EPS15, ERBIN, ERCC8, ERGIC2, ERP44, ETAA1, ETV1, EVI5, EXOC1, EXOC5, EXOC6, EXPH5, EXTL2, EYA2,
F2RL1, FAM107B, FAM111A, FAM114A2, FAM131A, FAM135A, FAM13A, FAM13B, FAM156A, FAM156B, FAM162A, FAM199X, FAM204A, FAM3C, FAM76B, FAM8A1, FAM91A1, FANCL, FAR1, FAS, FASTKD1, FBXL3, FBXO11, FBXO22, FBXO28,
FBXO3, FBXO30, FBXO38, FCHO2, FCN1, FCN2, FEM1B, FER, FGA, FGD3, FGD4, FGF1, FGF2, FGFR1OP2, FGFR4, FIGN, FIGNL1, FKBP14, FKBP5, FKTN, FLRT2, FMNL2, FNBP1L, FNDC3A, FNDC3B,
FOLH1, FOLH1B, FPGT, FRMD4B, FRS2, FRYL, FST, FUBP1, FUT8, FXR1, FYTTD1, FZD3, FZD6, FZD9, GABARAP, GABBR1, GABPA, GABRE, GAD1, GAL3ST1, GALNT1, GALNT18, GALNT4, GALNT7, GASK1B,
GCA, GCC2, GCFC2, GFM1, GFOD1, GFPT1, GGT1, GGT2P, GGT3P, GGTLC1, GGTLC2, GGTLC3, GH1, GH2, GHITM, GIPC2, GJA1, GJB2, GLCE, GLMN, GMFB, GNA13, GNAI1, GNAI3, GNAQ,
GNB4, GNG10, GNG3, GNPTAB, GOLGA4, GOLGA5, GOLGB1, GOLIM4, GOLM1, GOLM2, GOLT1B, GOPC, GORAB, GPAM, GPATCH11, GPBP1, GPD2, GPLD1, GPR15LG, GPR180, GPR20, GPR37L1, GPR87, GRIP1, GRK3,
GSKIP, GSTA1, GSTA2, GSTA3, GSTA5, GSTM3, GTF2A1, GTF2F2, GTSE1, GUF1, GULP1, GXYLT1, H1-5, HACE1, HAGHL, HAS2, HAT1, HAUS3, HAUS6, HBG1, HBG2, HBS1L, HCFC2, HCN1, HDAC9,
HDGFL3, HEATR5A, HECTD1, HECTD2, HELLS, HELQ, HERC3, HERC4, HIBCH, HIF1A, HIPK3, HLA-DQB1, HLA-DQB2, HLTF, HMGB1, HMMR, HNMT, HNRNPA2B1, HNRNPD, HNRNPH3, HOMER1, HOOK1, HOOK3, HOXC6, HPF1,
HPRT1, HPS3, HRH1, HS2ST1, HSF2, HSP90AA1, HSP90AA4P, HSP90B1, HSP90B2P, HSPA13, HSPA4L, HSPE1, HSPH1, HYCC1, IBTK, ICE1, ICE2, IDE, IFI30, IFI44, IFIH1, IFIT1, IFIT1B, IFRD1, IFT80,
IFT81, IFT88, IGF2BP3, IKBKG, IKZF2, IKZF5, IL12RB1, IL15RA, IL1R1, IL1RAP, IL6ST, IMPA1, IMPACT, ING3, INPP4B, INPP5F, INSIG2, INTS6L, IPMK, IPO11, IPO7, IQGAP1, IRAK1BP1, IREB2, ISCA1,
ISL2, ITGA2, ITGAV, ITGB1, ITGB1BP1, ITGB3BP, ITGB6, ITGB8, ITIH2, ITPR2, ITPRID2, ITSN1, ITSN2, JADE1, JAK2, JMJD1C, JPH2, JRKL, KAT2B, KAT6B, KATNAL1, KATNBL1, KCNC4, KCNH3, KCNK4,
KCNK9, KCTD12, KCTD3, KCTD6, KCTD9, KIAA0586, KIAA0825, KIAA1143, KIAA1755, KIDINS220, KIF11, KIF17, KIF21A, KIF23, KIF2A, KIF3A, KIF5B, KIF6, KIFC1, KITLG, KLC1, KLF12, KLHL15, KLHL2, KLHL24,
KLHL28, KLHL9, KLK1, KMT2C, KMT2E, KMT5B, KPNA2, KRAS, KRIT1, KRR1, KRTAP10-1, KRTAP10-10, KRTAP10-11, KRTAP10-12, KRTAP10-2, KRTAP10-3, KRTAP10-4, KRTAP10-5, KRTAP10-6, KRTAP10-8, KRTAP10-9, KTN1, KYNU, L3MBTL3, LACTB,
LAGE3, LAMTOR3, LANCL1, LARP1B, LARP4, LARP7, LATS1, LCE1B, LCE1C, LCE1E, LCE1F, LCN8, LCOR, LCORL, LCP1, LDHC, LEPR, LGALS8, LGR4, LIG4, LIN7C, LINC02210-CRHR1, LMAN1, LMLN, LMO7,
LNPEP, LNPK, LONP2, LPAR6, LPCAT2, LPGAT1, LPP, LRAT, LRIF1, LRP12, LRP6, LRPPRC, LRRC40, LRRC43, LRRC49, LRRC58, LRRC61, LRRC8C, LRRFIP1, LRRFIP2, LSAMP, LSM5, LSM8, LTN1, LTV1,
LUC7L2, LUC7L3, LY6G6C, LYAR, LYL1, LYRM2, LYSMD3, LYST, MACF1, MAD2L1, MAFB, MAGEA1, MAGEA10, MAGEA11, MAGEA12, MAGEA2, MAGEA2B, MAGEA3, MAGEA4, MAGEA6, MAGEA8, MAGEA9, MAGEA9B, MAGEB1, MAGEB2,
MAGEB4, MALT1, MAN1A2, MAN2A1, MANEA, MAP1A, MAP1B, MAP2, MAP2K4, MAP3K1, MAP3K2, MAP3K20, MAP4K3, MAP4K4, MAP4K5, MAP9, MAPK11, MAPK6, MAPRE2, MARS2, MATK, MATR3, MB, MBNL1, MBNL2,
MBNL3, MBOAT2, MCCC2, MCM4, MCTP2, MCUB, MDFIC, MED13, MED4, MEGF9, METAP2, METTL15, METTL15P1, METTL18, METTL21A, METTL4, MFN1, MFSD1, MGA, MGP, MGST2, MIA, MIA3, MIB1, MICAL2,
MICU2, MID1, MIER3, MINDY2, MIS18BP1, MIX23, MIXL1, MKKS, MKLN1, MLF1, MLLT3, MME, MMP9, MNDA, MNS1, MOB1B, MOB3B, MOB4, MON2, MORC3, MOSPD2, MPDZ, MPHOSPH10, MPHOSPH9, MPP1,
MPP7, MRPL1, MRPL32, MRPL4, MRPL42, MRPL50, MSANTD4, MSH2, MSI2, MSL3, MTAP, MTDH, MTERF3, MTF2, MTHFD2L, MTM1, MTMR11, MTMR6, MTMR9, MTPAP, MTR, MTREX, MTRR, MTX3, MUC2,
MXRA8, MYCBP2, MYNN, MYO1B, MYO1F, MYO5A, MYO6, MYO9A, MYO9B, MYSM1, MYT1, N4BP2, N4BP2L2, NAA15, NAA16, NAA25, NAA50, NABP1, NAE1, NAIP, NAMPT, NANOG, NANOGP1, NANOGP8, NAP1L1,
NAPEPLD, NBEAL1, NBN, NCK1, NCKAP1, NCOA2, NCOR1, NDFIP2, NDUFA5, NDUFAF4, NDUFB4, NECTIN3, NEDD1, NEDD4, NEIL2, NEK1, NEK7, NETO1, NEU3, NF1, NFAT5, NFATC3, NFE2L2, NFIB, NFYB,
NFYC, NHLRC2, NHS, NIN, NIPA1, NIPBL, NKTR, NLGN4X, NLGN4Y, NLN, NMD3, NOC3L, NOL8, NOP58, NOPCHAP1, NOX4, NPAT, NPHP1, NPL, NPY1R, NR1D2, NR3C1, NR4A1, NR4A3, NRAS,
NRCAM, NRDE2, NRG2, NRTN, NSA2, NSD2, NSD3, NSRP1, NSUN3, NSUN4, NUBPL, NUFIP2, NUP107, NUP155, NUP35, NUSAP1, NXT2, OBI1, ODF2, ODF2L, OFD1, OGFRL1, OPA1, OR52N5, OR8G2P,
OR8G3, ORC1, ORC3, ORC4, ORMDL1, OSBPL8, OSBPL9, OSGIN2, OSTM1, OTUB2, OTUD4, OTUD6B, OXR1, P2RY1, PABIR3, PAIP1, PAK1IP1, PALM2AKAP2, PALS1, PAN3, PANK3, PAPOLA, PAQR3, PARP14, PARPBP,
PARVB, PASK, PATJ, PAX6, PAXBP1, PBRM1, PBX3, PCDH7, PCDHB2, PCDHGB2, PCF11, PCGF5, PCM1, PCMTD1, PCMTD2, PCNX4, PDCD10, PDCD4, PDCD6IP, PDE3B, PDE4D, PDLIM2, PDLIM5, PDS5A, PDS5B,
PDSS1, PELI2, PEX14, PEX3, PGAP1, PGGHG, PGGT1B, PGM2L1, PGM3, PHACTR2, PHAX, PHC3, PHF11, PHF14, PHF19, PHF20L1, PHF3, PHF6, PHIP, PHLDB2, PHTF1, PHTF2, PI4K2B, PIAS1, PIAS2,
PIF1, PIGA, PIGF, PIGK, PIGN, PIK3C2A, PIK3CA, PIK3R1, PIKFYVE, PIMREG, PIP4P2, PITPNM3, PJA2, PKMYT1, PKN2, PKNOX2, PLA2G6, PLAA, PLCB1, PLD1, PLEKHA5, PLEKHA7, PLEKHB1, PLEKHG1, PLEKHG6,
PLEKHH2, PLK4, PLOD2, PLS1, PMS1, PNISR, PNN, PNPLA8, POC1B-GALNT4, POGLUT2, POLA1, POLK, POLR1F, POLR3F, PON2, POU2F1, POU3F3, POU5F1, POU5F1B, PPAT, PPHLN1, PPIG, PPIL4, PPIP5K2, PPM1A,
PPM1D, PPM1L, PPOX, PPP1CB, PPP1R12A, PPP1R13B, PPP1R3C, PPP2R3A, PPP2R3C, PPP3CA, PPP4R2, PPP4R3A, PPP4R3B, PPP4R4, PPT2, PPWD1, PREPL, PRKAA1, PRKAA2, PRKACB, PRKD3, PRP4K, PRPF18, PRPF38B, PRPF39,
PRPF40A, PRRG1, PSD2, PSD3, PSEN2, PSIP1, PSMC3IP, PSME4, PSRC1, PTAR1, PTBP2, PTBP3, PTER, PTGS2, PTPN13, PTPN2, PTPRG, PUM2, PUM3, PURB, PUS7L, PYGO1, PYHIN1, QKI, QPCT,
QSER1, R3HCC1L, RAB11FIP2, RAB18, RAB21, RAB23, RAB27A, RAB27B, RAB33B, RAB3A, RAB3B, RAB3GAP2, RAB3IL1, RAB8B, RABEP1, RABGAP1L, RABL3, RAD17, RAD18, RAD21, RAD50, RAD51B, RAD51C, RAD54B, RAET1E,
RAET1G, RAET1L, RAI14, RALGAPA1, RALGPS2, RANBP2, RANBP6, RAP1A, RAP1B, RAP1BL, RAP2A, RAPGEF5, RAPGEF6, RARRES1, RASA1, RASA2, RASAL2, RASSF3, RASSF5, RASSF6, RAVER2, RB1, RB1CC1, RBBP6, RBBP8,
RBM12B, RBM15, RBM25, RBM26, RBM27, RBM39, RBM41, RBM7, RBMS1, RBPJ, RC3H1, RCHY1, RCOR3, RDX, RECQL, REEP5, REL, RELCH, RESF1, REST, RETN, REV3L, RFC1, RFC3, RFK,
RFX3, RFX7, RGS6, RHOH, RHOT1, RHOV, RICTOR, RIDA, RIF1, RIMKLB, RLIM, RMDN1, RMI1, RNASE1, RND3, RNF13, RNF141, RNF217, RNF8, RO60, ROCK1, ROCK2, ROR1, RORA, RP2,
RPAP2, RPE, RPEL1, RPF2, RPS6KA5, RPS6KA6, RPS6KB1, RPS6KC1, RRM2, RRM2B, RRP1, RSBN1, RSBN1L, RSF1, RTKN2, RTN4, RUFY3, RUNX2, RWDD3, RYBP, RYR1, S1PR5, SAA1, SAA2, SAA4,
SACK1B, SACK1C, SACM1L, SACS, SANBR, SASS6, SAXO6, SBNO1, SC5D, SCAF11, SCAMP1, SCFD1, SCGB3A1, SCOC, SCP2, SCRN3, SCUBE2, SCYL2, SDAD1, SDC3, SDCBP, SEC24A, SEC62, SEC63, SELENOI,
SELENOP, SELENOT, SEMA3A, SEMA3C, SEMA4F, SEMA6D, SENP6, SENP7, SEPHS1, SEPSECS, SERHL, SERHL2, SERINC1, SERP2, SERPINB3, SERPINB4, SERPIND1, SERPINI1, SESN3, SESTD1, SETD6, SETX, SF1, SF3B1, SGK3,
SGO2, SH3BGRL, SHLD2, SHOC2, SHPK, SHPRH, SHTN1, SIKE1, SIM2, SIPA1, SIRT1, SIX4, SKIC3, SKIL, SLC12A2, SLC15A3, SLC1A1, SLC1A3, SLC22A12, SLC25A24, SLC25A27, SLC25A32, SLC25A36, SLC26A2, SLC29A1,
SLC2A12, SLC30A4, SLC30A6, SLC30A7, SLC30A9, SLC35A3, SLC35A5, SLC35B3, SLC36A4, SLC38A1, SLC38A2, SLC38A6, SLC39A8, SLC45A3, SLC49A4, SLC4A7, SLC5A3, SLC6A14, SLC6A15, SLC7A11, SLCO1A2, SLF2, SLK, SLMAP, SLTM,
SLU7, SMAD5, SMAP1, SMARCA5, SMARCAD1, SMC3, SMC4, SMCHD1, SMG1, SMN1, SMN2, SNAPC3, SNRNP27, SNRPE, SNX10, SNX13, SNX2, SNX25, SNX4, SOCS4, SOCS5, SON, SORCS1, SORD, SOS1,
SOS2, SOX6, SP100, SP3, SP8, SPAG9, SPAST, SPATA33, SPATA7, SPC24, SPCS3, SPDEF, SPDL1, SPICE1, SPIDR, SPIRE2, SPOCK1, SPTLC3, SPTSSA, SPTSSB, SREK1, SRFBP1, SRP72, SRRM1, SRSF10,
SRSF11, SSB, SSBP1, SSPN, SSX2IP, STAG1, STAG2, STAM2, STAMBPL1, STARD4, STAU2, STEAP1, STEAP1B, STEAP2, STIM2, STK3, STRN, STRN3, STT3B, STXBP3, STYX, SUB1, SUCLA2, SUCO, SUGT1,
SUMO1, SUZ12, SVIL, SYNCRIP, SYNE2, SYT15, SYT15B, SYTL2, TAB3, TACC1, TAF1B, TAF1D, TAF2, TAF5, TAF9, TAF9B, TANK, TAOK1, TARBP1, TARDBP, TAS1R1, TAS2R14, TAS2R19, TAS2R20, TAS2R3,
TAS2R30, TAS2R31, TAS2R33, TAS2R36, TAS2R43, TAS2R45, TAS2R46, TAS2R50, TASOR, TASOR2, TAX1BP1, TBC1D15, TBC1D23, TBC1D31, TBC1D32, TBC1D4, TBK1, TBL1XR1, TBP, TC2N, TCAIM, TCEAL9, TCF12, TCIRG1, TDRD3,
TEAD1, TEFM, TENT2, TENT4B, TERF1, TET2, TFAM, TFPI, TGDS, TGFA, TGFBR1, THAP1, THOC1, THUMPD1, THUMPD2, TIA1, TIAL1, TIMELESS, TJP1, TK1, TLK1, TLK2, TLR3, TLR4, TLX1,
TM4SF5, TM9SF3, TMC6, TMC7, TMED5, TMED7, TMED7-TICAM2, TMEM106B, TMEM123, TMEM126A, TMEM126B, TMEM132D, TMEM135, TMEM144, TMEM161A, TMEM161B, TMEM184C, TMEM263, TMEM65, TMEM67, TMF1, TMLHE, TMOD3, TMPRSS2, TMPRSS6,
TMTC3, TMX1, TMX3, TNFRSF8, TNPO1, TOGARAM1, TOP2A, TOP2B, TOPBP1, TOPORS, TOR1AIP2, TPD52, TPGS1, TPR, TPRKB, TRAM1, TRAPPC6B, TRAPPC8, TREX2, TRIM15, TRIM2, TRIM23, TRIM29, TRIM33, TRIM50,
TRIP11, TRMT10C, TRMT11, TRMT1L, TRNT1, TRPM1, TRPM7, TRPS1, TRUB1, TSLIG3B, TSNAX, TSPAN32, TSSK1A, TSSK1B, TTC14, TTC3, TTC32, TTC33, TTC6, TTLL7, TUBGCP5, TUG1, TUT7, TVP23B, TVP23C,
TVP23C-CDRT4, TWF1, TWSG1, TXNDC9, TYRO3, TYW3, U2SURP, UACA, UAP1, UAP1L1, UBA3, UBA5, UBA6, UBE2A, UBE2D3, UBE2J1, UBE2V2, UBE2W, UBL3, UBLCP1, UBR1, UBR3, UBR5, UBXN4, UBXN8,
UCHL5, UEVLD, UFL1, UFM1, UGDH, UGGT2, UGT2B10, UGT2B11, UGT2B15, UGT2B17, UGT2B28, UGT2B4, UGT2B7, UHMK1, UHRF2, ULBP1, ULBP2, ULBP3, URI1, USF3, USH1C, USO1, USP1, USP12, USP15,
USP16, USP24, USP25, USP32, USP34, USP45, USP46, USP53, USP6, USP6NL, USP8, USP9X, USP9Y, USPL1, UTP6, UTRN, UTY, VAMP4, VAMP7, VAV3, VBP1, VCPIP1, VCPKMT, VEZT, VLDLR,
VPS13A, VPS13B, VPS13C, VPS16, VPS26A, VPS37A, VPS4B, VPS54, VRK2, VSNL1, VTA1, VTN, WAPL, WASHC4, WBP4, WDFY1, WDHD1, WDR17, WDR24, WDR26, WDR35, WDR36, WDR89, WNT5A, WRN,
WWC2, WWP1, XAF1, XIAP, XPO1, XPO4, XRN1, YAF2, YBX2, YEATS4, YES1, YOD1, YTHDC2, YTHDF3, ZBTB1, ZBTB10, ZBTB11, ZBTB20, ZBTB21, ZBTB26, ZBTB33, ZBTB37, ZBTB41, ZBTB44, ZBTB6,
ZC2HC1A, ZC3H11A, ZC3H11B, ZC3H13, ZC3H15, ZC3H8, ZC3HAV1L, ZCCHC10, ZCCHC4, ZCCHC8, ZDHHC17, ZDHHC20, ZDHHC21, ZEB1, ZFAND1, ZFAND4, ZFP1, ZFP37, ZFX, ZFYVE16, ZFYVE21, ZHX1, ZMAT3, ZMYM1, ZMYM2,
ZMYM4, ZMYM6, ZNF107, ZNF117, ZNF12, ZNF146, ZNF148, ZNF182, ZNF189, ZNF207, ZNF208, ZNF22, ZNF23, ZNF235, ZNF267, ZNF268, ZNF277, ZNF282, ZNF287, ZNF292, ZNF322, ZNF326, ZNF334, ZNF354A, ZNF354B,
ZNF382, ZNF384, ZNF420, ZNF445, ZNF449, ZNF451, ZNF483, ZNF484, ZNF486, ZNF490, ZNF493, ZNF506, ZNF518A, ZNF585A, ZNF585B, ZNF595, ZNF600, ZNF605, ZNF606, ZNF608, ZNF629, ZNF638, ZNF644, ZNF668, ZNF670,
ZNF679, ZNF706, ZNF708, ZNF711, ZNF716, ZNF718, ZNF722, ZNF726, ZNF728, ZNF729, ZNF732, ZNF735, ZNF878, ZNF880, ZNF90, ZNF91, ZNF99, ZNG1A, ZNG1B, ZNG1C, ZNG1E, ZNG1F, ZNRF2, ZRANB2, ZSCAN26,
ZSWIM6, ZUP1, ZWILCH, ZZZ3

Gene set: PMC2736984-1755-8794-2-55-S3.xls-96 Hr up-Gene Symbol
Study: PMC2736984
